# MKX-AS1

Organism: Homo sapiens
Source: Enrichr library lncHUB lncRNA Co-Expression
Set type: genes whose expression correlates most with the named gene across public RNA-seq samples
Resource: https://amp.pharm.mssm.edu/lnchub/

Genes (100):
- ACTA2 (actin alpha 2, smooth muscle)
- ACTG2 (actin gamma 2, smooth muscle)
- AR (androgen receptor)
- ARL3 (ARF like GTPase 3)
- ATRIP (ATR interacting protein)
- BBIP1 (BBSome interacting protein 1)
- C1orf21 (chromosome 1 open reading frame 21)
- CCDC144NL (CCDC144A N-terminal like (pseudogene))
- CIB3 (calcium and integrin binding family member 3)
- CLIC6 (CLIC family member 6)
- CLPSL2 (colipase like 2)
- CNN1 (calponin 1)
- COQ7 (coenzyme Q7, hydroxylase)
- CREB3L4 (cAMP responsive element binding protein 3 like 4)
- CSRP1 (cysteine and glycine rich protein 1)
- CST11 (cystatin 11)
- DACT3 (dishevelled binding antagonist of beta catenin 3)
- DCAF12L2 (DDB1 and CUL4 associated factor 12 like 2)
- DEGS2 (delta 4-desaturase, sphingolipid 2)
- DES (desmin)
- DSTN (destrin, actin depolymerizing factor)
- ENOX1 (ecto-NOX disulfide-thiol exchanger 1)
- EPHA3 (EPH receptor A3)
- EVA1B (eva-1 homolog B)
- EVX2 (even-skipped homeobox 2)
- FAT3 (FAT atypical cadherin 3)
- FBXL22 (F-box and leucine rich repeat protein 22)
- GDPD3 (glycerophosphodiester phosphodiesterase domain containing 3)
- GPR6 (G protein-coupled receptor 6)
- GRPR (gastrin releasing peptide receptor)
- H2BC14 (H2B clustered histone 14)
- HECTD2 (HECT domain E3 ubiquitin protein ligase 2)
- IFT38 (intraflagellar transport 38)
- IFT46 (intraflagellar transport 46)
- IL17RD (interleukin 17 receptor D)
- ILK (integrin linked kinase)
- INPP5A (inositol polyphosphate-5-phosphatase A)
- JMJD8 (jumonji domain containing 8)
- JPH2 (junctophilin 2)
- KCNMB1 (potassium calcium-activated channel subfamily M regulatory beta subunit 1)
- KERA (keratocan)
- LCMT1 (leucine carboxyl methyltransferase 1)
- LMOD1 (leiomodin 1)
- MATN4 (matrilin 4)
- MESP1 (mesoderm posterior bHLH transcription factor 1)
- MKX (mohawk homeobox)
- MSRB3 (methionine sulfoxide reductase B3)
- MTX3 (metaxin 3)
- MYH11 (myosin heavy chain 11)
- MYL9 (myosin light chain 9)
- MYLK (myosin light chain kinase)
- NDE1 (nudE neurodevelopment protein 1)
- NFATC4 (nuclear factor of activated T cells 4)
- NFIA (nuclear factor I A)
- NME3 (NME/NM23 nucleoside diphosphate kinase 3)
- NME4 (NME/NM23 nucleoside diphosphate kinase 4)
- NSMCE1 (NSE1 component of SMC5/6 complex)
- NUDT16L1 (nudix hydrolase 16 like 1)
- NXPH3 (neurexophilin 3)
- ODAD2 (outer dynein arm docking complex subunit 2)
- OR8B4 (olfactory receptor family 8 subfamily B member 4)
- OR8B8 (olfactory receptor family 8 subfamily B member 8)
- PCDH18 (protocadherin 18)
- PCSK7 (proprotein convertase subtilisin/kexin type 7)
- PDCD4 (programmed cell death 4)
- PDZRN3 (PDZ domain containing ring finger 3)
- PDZRN4 (PDZ domain containing ring finger 4)
- PEX11A (peroxisomal biogenesis factor 11 alpha)
- PGM5 (phosphoglucomutase 5)
- POPDC2 (popeye domain cAMP effector 2)
- RAB30 (RAB30, member RAS oncogene family)
- RBFOX3 (RNA binding fox-1 homolog 3)
- RTN4RL1 (reticulon 4 receptor like 1)
- SCX (scleraxis bHLH transcription factor)
- SELENOM (selenoprotein M)
- SETMAR (SET and mariner transposase domain methyltransferase)
- SH3BGRL (SH3 domain binding glutamate rich protein like)
- SMTN (smoothelin)
- SPOP (speckle type BTB/POZ protein)
- STUB1 (STIP1 homology and U-box containing protein 1)
- SUSD3 (sushi domain containing 3)
- SYNC (syncoilin, intermediate filament protein)
- SYNM (synemin)
- SYNPO2 (synaptopodin 2)
- TAGLN (transgelin)
- TCEAL3 (transcription elongation factor A like 3)
- TEX47 (testis expressed 47)
- TGFB1I1 (transforming growth factor beta 1 induced transcript 1)
- THBS4 (thrombospondin 4)
- THUMPD1 (THUMP domain 1 NAT10 acetyltransferase adaptor)
- TMEM25 (transmembrane protein 25)
- TNMD (tenomodulin)
- TPM1 (tropomyosin 1)
- TPM2 (tropomyosin 2)
- TRPS1 (transcriptional repressor GATA binding 1)
- TTC39A (tetratricopeptide repeat domain 39A)
- ZFHX4 (zinc finger homeobox 4)
- ZKSCAN2 (zinc finger with KRAB and SCAN domains 2)
- ZNF174 (zinc finger protein 174)
- ZNF500 (zinc finger protein 500)
